potassium ion binding
Schizosaccharomyces pombe, Gene Ontology annotations

Binding to a potassium ion (K+).

Identifier: GO:0030955
Synonyms: K ion binding
Parent terms: is a alkali metal ion binding
Aspect: molecular function
Evidence codes: IEA electronic annotation

Genes annotated directly (1):
- pyk1 (pyruvate kinase): enables, IEA
